Gene list: mir202
Species: Homo sapiens
Database: Harmonizome dataset GeneRIF Biological Term Annotations
Description: microRNA 202. microRNAs (miRNAs) are short (20-24 nt) non-coding RNAs that are involved in post-transcriptional regulation of gene expression in multicellular organisms by affecting both the stability and translation of mRNAs. miRNAs are transcribed by RNA polymerase II as part of capped and polyadenylated primary transcripts (pri-miRNAs) that can be either protein-coding or non-coding. The primary transcript is cleaved by the Drosha ribonuclease III enzyme to produce an approximately 70-nt stem-loop precursor miRNA (pre-miRNA), which is further cleaved by the cytoplasmic Dicer ribonuclease to generate the mature miRNA and antisense miRNA star (miRNA*) products. The mature miRNA is incorporated into a RNA-induced silencing complex (RISC), which recognizes target mRNAs through imperfect base pairing with the miRNA and most commonly results in translational inhibition or destabilization of the target mRNA. The RefSeq represents the predicted microRNA stem-loop. [provided by RefSeq, Sep 2009] (NCBI Entrez Gene Database, 574448)
Set type: biological term
Association: gene-biological term associations from literature-supported statements describing functions of genes
Measurement: association by literature curation

Genes (3):
- LRP6 (LDL receptor related protein 6)
- MIR202 (microRNA 202)
- E2F1 (E2F transcription factor 1)
